PMC2727911__F1
Homo sapiens, Harmonizome dataset PFOCR Pathway Figure Associations 2023

Activation pathways of the complement system and complement regulatory proteins (Pathway Figure Optical Character Recognition, )

Study: PMC2727911
Link: https://pfocr.wikipathways.org/figures/PMC2727911__F1.html
Set type: pathway

Genes (10):
C1S MASP1 C4B MASP2 CR1 C3 C6 CD59 C7 C2
